# ABCG2

Organism: Homo sapiens
Source: miEAA, miRTarBase mature

microRNAs (30):
hsa-miR-369-3p, hsa-miR-10a-5p, hsa-miR-487a-3p, hsa-miR-374a-5p, hsa-miR-5692b, hsa-miR-16-2-3p, hsa-miR-520h, hsa-miR-7158-3p, hsa-miR-181a-5p, hsa-miR-192-5p, hsa-miR-374b-5p, hsa-miR-340-5p, hsa-miR-181a-2-3p, hsa-miR-4724-5p, hsa-miR-328-3p, hsa-miR-876-5p, hsa-miR-4496, hsa-miR-142-3p, hsa-miR-26b-5p, hsa-miR-5692c, hsa-miR-889-3p, hsa-miR-212-3p, hsa-miR-4539, hsa-miR-320a-3p, hsa-miR-3167,
hsa-miR-195-3p, hsa-miR-497-3p, hsa-miR-519c-3p, hsa-miR-222-3p, hsa-miR-4635
